Gene list: RNA-directed RNA polymerase complex (GO:0031379)
Species: Caenorhabditis elegans
Database: WormEnrichr library GO Cellular Component AutoRIF
Set type: genes linked to the term through PubMed papers that mention both

Genes (12):
rde-1 rrf-3 rsd-6 rrf-1 drh-3 rde-11 rde-10 ekl-1 rde-12 ego-1 eri-5 mut-16
